# TBTO CTD 00000264

Organism: Homo sapiens
Source: Enrichr library DSigDB
Set type: genes related to a drug: targets, kinase assay hits, perturbation signatures and literature links
Resource: http://tanlab.ucdenver.edu/DSigDB/DSigDBv1.0/

Genes (72):
- ABCA1 (ATP binding cassette subfamily A member 1)
- ABCG1 (ATP binding cassette subfamily G member 1)
- AR (androgen receptor)
- ATF3 (activating transcription factor 3)
- BACH2 (BACH transcriptional regulator 2)
- BAG3 (BAG cochaperone 3)
- BCL2A1 (BCL2 related protein A1)
- BCL2L1 (BCL2 like 1)
- BIRC3 (baculoviral IAP repeat containing 3)
- CASP3 (caspase 3)
- CASP8 (caspase 8)
- CD44 (CD44 molecule (IN blood group))
- CD55 (CD55 molecule (Cromer blood group))
- CD69 (CD69 molecule)
- CDKN1A (cyclin dependent kinase inhibitor 1A)
- CREBBP (CREB binding lysine acetyltransferase)
- CYCS (cytochrome c, somatic)
- CYP19A1 (cytochrome P450 family 19 subfamily A member 1)
- CYP1A1 (cytochrome P450 family 1 subfamily A member 1)
- CYP1A2 (cytochrome P450 family 1 subfamily A member 2)
- DDIT3 (DNA damage inducible transcript 3)
- DDIT4 (DNA damage inducible transcript 4)
- DEDD2 (death effector domain containing 2)
- DNAJC1 (DnaJ heat shock protein family (Hsp40) member C1)
- DUSP6 (dual specificity phosphatase 6)
- EDEM1 (ER degradation enhancing alpha-mannosidase like protein 1)
- EIF2S1 (eukaryotic translation initiation factor 2 subunit alpha)
- ERN1 (endoplasmic reticulum to nucleus signaling 1)
- ERO1B (endoplasmic reticulum oxidoreductase 1 beta)
- EVI2A (ecotropic viral integration site 2A)
- EXOSC2 (exosome component 2)
- EXOSC7 (exosome component 7)
- FASLG (Fas ligand)
- GADD45A (growth arrest and DNA damage inducible alpha)
- GADD45B (growth arrest and DNA damage inducible beta)
- GCLM (glutamate-cysteine ligase modifier subunit)
- GEMIN4 (gem nuclear organelle associated protein 4)
- GPX2 (glutathione peroxidase 2)
- GPX3 (glutathione peroxidase 3)
- GPX7 (glutathione peroxidase 7)
- GSTT2 (glutathione S-transferase theta 2 (gene/pseudogene))
- HERPUD1 (homocysteine inducible ER protein with ubiquitin like domain 1)
- HSPB1 (heat shock protein family B (small) member 1)
- KEAP1 (kelch like ECH associated protein 1)
- KLF2 (KLF transcription factor 2)
- MAFG (MAF bZIP transcription factor G)
- MYC (MYC proto-oncogene, bHLH transcription factor)
- NFATC1 (nuclear factor of activated T cells 1)
- NFE2L2 (NFE2 like bZIP transcription factor 2)
- NOLC1 (nucleolar and coiled-body phosphoprotein 1)
- NR4A1 (nuclear receptor subfamily 4 group A member 1)
- PDE4DIP (phosphodiesterase 4D interacting protein)
- PMAIP1 (phorbol-12-myristate-13-acetate-induced protein 1)
- PPARD (peroxisome proliferator activated receptor delta)
- PPARG (peroxisome proliferator activated receptor gamma)
- PTEN (phosphatase and tensin homolog)
- RELA (RELA proto-oncogene, NF-kB subunit)
- RHOH (ras homolog family member H)
- RPL27A (ribosomal protein L27a)
- RSL1D1 (ribosomal L1 domain containing 1)
- RXRA (retinoid X receptor alpha)
- SERP1 (stress associated endoplasmic reticulum protein 1)
- SHISA2 (shisa family member 2)
- SIAH2 (siah E3 ubiquitin protein ligase 2)
- SIPA1 (signal-induced proliferation-associated 1)
- SRD5A2 (steroid 5 alpha-reductase 2)
- TNFAIP3 (TNF alpha induced protein 3)
- TNFRSF1A (TNF receptor superfamily member 1A)
- TNFSF9 (TNF superfamily member 9)
- VDR (vitamin D receptor)
- VPREB1 (V-set pre-B cell surrogate light chain 1)
- XBP1 (X-box binding protein 1)
